Organism: Homo sapiens
Source: miEAA, NPInter mature

microRNAs (25):
hsa-miR-377-3p hsa-miR-22-3p hsa-miR-7-2-3p hsa-miR-219a-5p hsa-miR-147b-3p hsa-miR-326 hsa-miR-491-3p hsa-miR-214-5p hsa-miR-212-5p hsa-miR-190a-5p hsa-miR-155-3p hsa-miR-338-3p hsa-miR-409-5p hsa-miR-129-5p hsa-miR-211-3p hsa-miR-551b-5p hsa-miR-330-3p hsa-miR-551a hsa-miR-1298-5p hsa-miR-331-3p hsa-miR-204-3p hsa-miR-744-3p hsa-miR-1249-3p hsa-miR-760 hsa-miR-423-5p

microRNA set: NONHSAG021667
